# hemochromatosis

Organism: Homo sapiens
Source: DISEASES (Jensen lab), knowledge channel; confidence from 1 to 5

A metal metabolism disorder characterized by the accumulation of iron in various organs of the body.

Genes annotated directly: confidence 5, MedlinePlus (5):
- HAMP (hepcidin antimicrobial peptide)
- HFE (homeostatic iron regulator)
- HJV (hemojuvelin BMP co-receptor)
- SLC40A1 (solute carrier family 40 member 1)
- TFR2 (transferrin receptor 2)

Identifier: DOID:2352
Synonyms: bronzed cirrhosis; bronze diabetes; Familial Hemochromatoses; Familial Hemochromatosis; Genetic Hemochromatoses; Genetic Hemochromatosis
Parent terms: is a metal metabolism disorder; is a Iron Overload
Child terms with annotated genes: African iron overload (1)
